Disease: congenital myasthenic syndrome 3B
Species: Xenopus laevis
Database: Alliance of Genome Resources disease annotations
Description: A congenital myasthenic syndrome characterized by autosomal recessive inheritance of postsynaptic neuromuscular junction defects resulting in rapid decay in endplate current and a failure to reach the threshold for depolarization and early onset progressive muscular weakness that has material basis in homozygous or compound heterozygous mutation in the CHRND gene on chromosome 2q37.
Identifier: DOID:0110665
Synonyms: CMS3B; congenital myasthenic syndrome 3B, fast-channel
Parent terms: is a autosomal recessive disease; is a congenital myasthenic syndrome; is a Congenital Myasthenic Syndrome, Fast-Channel
Evidence codes: IEA electronic annotation

Associated genes (1):
- chrnd.L (cholinergic receptor, nicotinic delta L homeolog): implicated via orthology, IEA based on CHRND (Hsa)
